Organism: Homo sapiens
Source: Enrichr library Rummagene signatures
Set type: gene sets mined from supplementary tables of open-access papers
Resource: https://rummagene.com/

Labelled down (189):
TPP1, PLA2G12B, CEMIP, ADH4, YWHAH, F12, NME2, PNP, GLB1, TIMP1, HRG, SULT1A1, DPP4, IHH, SERPINE1, HTRA1, UBE2NL, CNDP2, APOL2, ECM2, TKFC, GSS, CA2, SH3BGRL3, TPM4,
PCOLCE2, ANTXR1, PPCS, GPLD1, SCRN1, LMAN2, NME1-NME2, ANG, ARPC5, APOC1, SRGN, CDH1, SAA4, COTL1, LECT2, NDUFB3, STAMBP, NUTF2, DDTL, RUNDC3A, MED30, APOA5, RPIA, BLTP3A, APP,
LDHB, TPM1, TPI1, SULT1A3, UBE2N, NF2, CDC42, SULT1A4, APOH, CFD, BASP1, GDI2, GYG1, APOM, SH3BGRL, PTCD3, YWHAZ, ACTB, TYMP, IGFBP3, IGF1, PGM1, SFRP2, PEBP1, MGP,
CD99, CD63, YWHAE, PPP1R12C, CHAD, PRPS1, RTN3, PSAP, ARSA, CLEC3B, PON1, SELL, NOTUM, MARCKS, UFC1, CCL21, PGM2, ACTG1, EIF2B4, ANXA7, CRIP1, NPNT, ACSL1, ARHGDIA, CXCL12,
PCSK9, APOA2, IGFBP5, IGFBP7, APOC4, SIAE, OLFML3, LPL, SPON1, MINPP1, NSFL1C, FKBP1C, ANTXR2, PMM2, PPM1F, ABI2, HEXB, ANXA4, MMRN2, ANXA5, PCDH12, SOD1, SYNGR2, ALDOA, IDH1,
INHBE, MDH1, PPIA, GPI, PGAM4, SFRP4, TPM2, TALDO1, ALAD, XPNPEP1, HHIP, COL18A1, UROD, IGFALS, SPARC, NME2P1, TMSB4X, SPINK5, F7, PROC, GNG7, SERPING1, REEP5, UBE2V2, PARK7,
GMPR, ICAM1, TAGLN2, DSC3, S100A4, SERPINA5, SMDT1, LDHA, APLP2, NDST1, RNASE1, HGFAC, TGFBI, ACTA2, PGLS, PON3, RARRES2, CNOT7, WBP2, DDT, APOA1, LIPA, RNASE4, PFN1, FKBP1A,
KRTDAP, PKM, CAMP, ASPN, PCYOX1, TAMM41, APOL1, PLAT, IMPA1, PGK1, PGAM1, APOE, NUDT5, SULT1A2

Gene set: PMC10257194-mmc6.xlsx-Sheet3-DOWN
Study: PMC10257194
